# ETS1 (ETS proto-oncogene 1, transcription factor) (part 2 of 11)

Organism: Homo sapiens
Source: GTRD 20.06
Method: at least one ChIP-seq meta-cluster of the factor in the promoter, -1000 to +100 bp from the transcription start site

Bound genes, continued:
AL049871.1, AL049874.3, AL050327.1, AL050338.1, AL050343.2, AL050403.2, AL078587.1, AL078605.1, AL079304.1, AL080251.1, AL080276.2, AL080313.1, AL080317.1, AL096814.1, AL096828.1, AL096869.3, AL109614.1, AL109659.2, AL109741.3, AL109811.1, AL109811.4, AL109914.1, AL109933.1, AL109936.2, AL109945.1,
AL109976.1, AL110503.1, AL110504.1, AL117190.2, AL117328.2, AL117332.1, AL117335.1, AL117348.1, AL117378.2, AL117379.1, AL118505.1, AL118508.2, AL118522.1, AL118556.1, AL118558.3, AL121578.3, AL121612.1, AL121672.1, AL121672.3, AL121760.1, AL121761.1, AL121768.1, AL121772.2, AL121772.3, AL121782.1,
AL121820.2, AL121845.4, AL121852.1, AL121885.3, AL121890.5, AL121906.1, AL121906.2, AL121917.2, AL121944.1, AL121985.1, AL121992.2, AL122008.1, AL122010.1, AL122125.1, AL132642.1, AL132655.1, AL132657.2, AL132711.1, AL132712.1, AL132719.1, AL132765.2, AL132801.1, AL132819.1, AL132857.1, AL133163.2,
AL133230.1, AL133240.1, AL133243.3, AL133260.2, AL133279.2, AL133279.3, AL133297.1, AL133299.1, AL133304.3, AL133330.1, AL133342.1, AL133343.1, AL133346.1, AL133353.1, AL133355.1, AL133372.2, AL133372.3, AL133387.2, AL133396.2, AL133406.3, AL133410.1, AL133410.2, AL133467.2, AL133481.1, AL133499.1,
AL133551.1, AL135786.2, AL135787.1, AL135818.1, AL135818.2, AL135905.1, AL135910.1, AL135923.1, AL135924.2, AL135960.1, AL136115.1, AL136115.2, AL136131.3, AL136141.1, AL136172.1, AL136181.1, AL136295.2, AL136298.1, AL136301.1, AL136307.1, AL136309.4, AL136361.1, AL136368.1, AL136376.1, AL136982.2,
AL136982.7, AL136985.1, AL136985.2, AL137002.1, AL137009.1, AL137024.1, AL137026.1, AL137027.1, AL137060.3, AL137071.1, AL137127.1, AL137230.1, AL137779.1, AL137784.2, AL137796.1, AL137798.1, AL137802.1, AL137802.2, AL137856.1, AL138478.1, AL138731.1, AL138760.1, AL138762.1, AL138767.1, AL138767.2,
AL138787.2, AL138812.1, AL138831.1, AL138831.2, AL138885.2, AL138895.1, AL138899.1, AL138900.2, AL138963.4, AL138966.2, AL138995.1, AL138999.1, AL139035.1, AL139081.1, AL139099.1, AL139099.2, AL139099.4, AL139118.1, AL139130.1, AL139142.1, AL139161.1, AL139193.1, AL139241.1, AL139246.1, AL139246.4,
AL139246.5, AL139286.2, AL139288.1, AL139316.1, AL139317.1, AL139349.1, AL139384.2, AL139412.1, AL139420.2, AL139424.1, AL139807.1, AL157392.3, AL157392.4, AL157392.5, AL157400.5, AL157413.1, AL157762.1, AL157786.1, AL157813.1, AL157831.2, AL157832.2, AL157888.1, AL157904.1, AL157938.2, AL158055.1,
AL158071.4, AL158151.2, AL158151.3, AL158151.4, AL158152.2, AL158207.2, AL158211.2, AL158211.3, AL158801.3, AL158817.1, AL158832.1, AL158834.1, AL158834.2, AL158835.2, AL158847.1, AL159169.3, AL159972.1, AL160006.1, AL160271.2, AL160291.1, AL160313.1, AL160408.2, AL160408.4, AL160411.1, AL161421.1,
AL161431.1, AL161640.1, AL161668.1, AL161668.4, AL161669.1, AL161669.3, AL161729.1, AL161729.2, AL161729.3, AL161756.1, AL161757.2, AL161757.3, AL161772.1, AL161785.2, AL161785.3, AL161896.1, AL161937.1, AL161938.1, AL162151.1, AL162171.1, AL162231.2, AL162258.2, AL162274.1, AL162274.2, AL162311.3,
AL162385.2, AL162386.2, AL162390.1, AL162391.1, AL162412.1, AL162424.1, AL162426.1, AL162430.2, AL162497.1, AL162582.1, AL162591.2, AL162713.1, AL162724.1, AL163953.1, AL352979.2, AL352984.1, AL353052.1, AL353150.1, AL353152.1, AL353581.1, AL353622.2, AL353651.1, AL353689.2, AL353708.1, AL353708.3,
AL353732.1, AL353747.2, AL353771.1, AL353780.1, AL353801.1, AL353801.3, AL353803.2, AL353803.4, AL354696.1, AL354707.1, AL354726.1, AL354811.1, AL354813.1, AL354836.1, AL354861.2, AL354892.1, AL354919.1, AL354919.2, AL354956.1, AL354984.2, AL354994.1, AL355001.2, AL355073.1, AL355075.3, AL355075.4,
AL355076.2, AL355112.1, AL355140.1, AL355297.2, AL355297.3, AL355303.1, AL355472.2, AL355482.1, AL355490.2, AL355497.2, AL355537.1, AL355802.3, AL355803.1, AL355810.1, AL355990.2, AL355994.3, AL356017.1, AL356019.1, AL356019.2, AL356055.1, AL356108.1, AL356124.2, AL356289.1, AL356309.1, AL356309.2,
AL356310.1, AL356414.1, AL356441.1, AL356481.2, AL356481.3, AL356488.2, AL356489.1, AL356652.1, AL356740.3, AL356753.1, AL356859.1, AL356966.1, AL357033.1, AL357033.3, AL357054.4, AL357078.1, AL357127.1, AL357172.1, AL357314.1, AL357518.1, AL357558.1, AL357673.2, AL357874.2, AL358072.1, AL358115.1,
AL358332.1, AL358333.3, AL358334.1, AL358472.3, AL358472.4, AL358473.1, AL358613.2, AL358779.1, AL358781.1, AL358790.1, AL358933.1, AL359091.4, AL359094.2, AL359182.1, AL359232.1, AL359258.2, AL359317.1, AL359397.1, AL359532.1, AL359551.1, AL359636.1, AL359643.2, AL359710.1, AL359711.2, AL359715.2,
AL359752.1, AL359764.1, AL359771.1, AL359792.1, AL359878.1, AL359881.3, AL359915.1, AL359921.1, AL359979.1, AL360012.1, AL360091.2, AL360093.1, AL360169.1, AL360181.4, AL360182.2, AL360268.1, AL365181.3, AL365184.1, AL365295.1, AL365330.1, AL365356.1, AL365356.3, AL365356.4, AL365361.1, AL365436.2,
AL390037.1, AL390066.1, AL390195.1, AL390294.1, AL390760.1, AL390763.1, AL390786.1, AL390816.1, AL390816.2, AL390860.1, AL390866.1, AL391069.3, AL391095.3, AL391262.1, AL391335.1, AL391421.1, AL391422.3, AL391497.1, AL391704.1, AL391704.2, AL391834.2, AL391863.1, AL391988.1, AL392046.1, AL392086.1,
AL392172.1, AL441943.2, AL442067.1, AL442125.1, AL442125.2, AL442128.2, AL445123.1, AL445190.1, AL445222.1, AL445228.1, AL445248.1, AL445288.1, AL445307.1, AL445309.1, AL445423.1, AL445471.2, AL445490.1, AL445645.1, AL445649.1, AL445685.1, AL445933.2, AL449266.1, AL449423.1, AL450003.1, AL450263.1,
AL450267.1, AL450306.1, AL450344.1, AL450344.3, AL450468.2, AL450469.1, AL450992.1, AL451007.2, AL451042.1, AL451069.2, AL451085.1, AL451137.2, AL512306.3, AL512310.9, AL512347.1, AL512366.1, AL512380.2, AL512408.1, AL512413.1, AL512444.1, AL512488.1, AL512506.1, AL512598.1, AL512604.3, AL512625.2,
AL512652.1, AL512791.1, AL513122.2, AL513165.1, AL513211.1, AL513314.1, AL513314.2, AL513320.1, AL513324.1, AL513327.1, AL513412.1, AL513523.3, AL513523.4, AL513542.1, AL583722.1, AL583722.2, AL583810.3, AL583839.1, AL583852.1, AL589642.2, AL589843.1, AL589990.1, AL590133.1, AL590235.1, AL590302.1,
AL590440.1, AL590644.1, AL590666.3, AL590705.1, AL590714.1, AL590787.1, AL590822.1, AL590867.1, AL591167.1, AL591222.1, AL591503.1, AL591845.1, AL591848.4, AL591895.1, AL591926.5, AL592071.1, AL592146.1, AL592148.3, AL592166.1, AL592211.1, AL592295.4, AL592301.1, AL592424.1, AL592431.2, AL592494.2,
AL596094.1, AL596223.2, AL596244.1, AL596325.2, AL596442.2, AL603962.1, AL606468.1, AL606491.1, AL606519.1, AL606537.1, AL606760.2, AL606970.2, AL627171.1, AL645608.1, AL645608.2, AL645608.7, AL645608.8, AL645924.1, AL645939.4, AL645941.1, AL645941.3, AL662791.1, AL662797.1, AL662844.3, AL662844.4,
AL663074.1, AL669970.2, AL669970.3, AL671710.1, AL672277.1, AL683887.1, AL691403.2, AL691426.1, AL691432.2, AL691482.3, AL691515.2, AL713866.1, AL713965.1, AL731533.1, AL731566.2, AL731566.3, AL731571.1, AL731577.1, AL731577.2, AL732292.2, AL732314.4, AL732314.6, AL807752.2, AL807752.3, AL807757.2,
AL844908.1, AL928654.2, AL928921.1, ALAD, ALAS1, ALCAM, ALDH16A1, ALDH18A1, ALDH1A1, ALDH1A2, ALDH1A3, ALDH1A3-AS1, ALDH1B1, ALDH1L1, ALDH1L2, ALDH2, ALDH3A1, ALDH3A2, ALDH3B1, ALDH3B2, ALDH4A1, ALDH5A1, ALDH6A1, ALDH7A1, ALDH8A1,
ALDH9A1, ALDOA, ALDOB, ALDOC, ALG1, ALG10, ALG10B, ALG11, ALG12, ALG13, ALG14, ALG1L10P, ALG1L1P, ALG1L2, ALG1L5P, ALG1L9P, ALG2, ALG3, ALG5, ALG6, ALG8, ALG9, ALK, ALKAL1, ALKAL2,
ALKBH1, ALKBH2, ALKBH3, ALKBH3-AS1, ALKBH4, ALKBH5, ALKBH6, ALKBH7, ALKBH8, ALLC, ALMS1, ALMS1P1, ALOX12, ALOX12B, ALOX12P2, ALOX15, ALOX5, ALOX5AP, ALOXE3, ALPI, ALPK1, ALPK2, ALPK3, ALPL, ALPP,
ALS2, ALS2CL, ALX1, ALX3, ALX4, ALYREF, AMACR, AMANZI, AMBP, AMBRA1, AMD1, AMDHD1, AMDHD2, AMER1, AMFR, AMH, AMIGO1, AMIGO2, AMIGO3, AMMECR1, AMMECR1L, AMN, AMN1, AMN1-AS1, AMOT,
AMOTL1, AMOTL2, AMPD1, AMPD2, AMPD3, AMPH, AMT, AMY2B, AMZ1, AMZ2, AMZ2P1, ANAPC1, ANAPC10, ANAPC11, ANAPC13, ANAPC15, ANAPC16, ANAPC2, ANAPC4, ANAPC5, ANAPC7, ANG, ANGEL1, ANGEL2, ANGPT2,
ANGPT4, ANGPTL1, ANGPTL2, ANGPTL4, ANGPTL5, ANGPTL6, ANGPTL8, ANK1, ANK2, ANK3, ANKAR, ANKDD1A, ANKDD1B, ANKEF1, ANKFN1, ANKFY1, ANKH, ANKHD1, ANKHD1-DT, ANKHD1-EIF4EBP3, ANKIB1, ANKLE1, ANKLE2, ANKMY1, ANKMY2,
ANKRA2, ANKRD1, ANKRD10, ANKRD11, ANKRD11-AS2, ANKRD11-DT, ANKRD12, ANKRD13A, ANKRD13B, ANKRD13C, ANKRD13C-DT, ANKRD13D, ANKRD16, ANKRD17, ANKRD17-DT, ANKRD18B, ANKRD19P, ANKRD2, ANKRD20A18P, ANKRD20A3P, ANKRD20A5P, ANKRD20A8P, ANKRD22, ANKRD23, ANKRD24,
ANKRD26, ANKRD27, ANKRD28, ANKRD29, ANKRD31, ANKRD33B, ANKRD33BP1, ANKRD34A, ANKRD34B, ANKRD34C, ANKRD34C-AS1, ANKRD35, ANKRD36, ANKRD36B, ANKRD36BP2, ANKRD36C, ANKRD37, ANKRD39, ANKRD40, ANKRD42, ANKRD42-DT, ANKRD44, ANKRD45, ANKRD46, ANKRD49,
ANKRD49P2, ANKRD50, ANKRD52, ANKRD53, ANKRD54, ANKRD55, ANKRD55-AS1, ANKRD6, ANKRD60, ANKRD62, ANKRD63, ANKRD65, ANKRD66, ANKRD7, ANKRD9, ANKS1A, ANKS1B, ANKS3, ANKS6, ANKUB1, ANKZF1, ANLN, ANO1, ANO10, ANO2,
ANO4, ANO6, ANO7, ANO8, ANOS1, ANP32A, ANP32B, ANP32E, ANPEP, ANTKMT, ANTXR1, ANTXR2, ANTXRL, ANXA1, ANXA11, ANXA2, ANXA2R, ANXA2R-AS1, ANXA3, ANXA4, ANXA5, ANXA6, ANXA7, ANXA8, ANXA8L1,
ANXA9, AOAH, AOAH-IT1, AOC3, AOC4P, AOPEP, AOX1, AOX2P, AP000282.1, AP000347.2, AP000350.5, AP000350.6, AP000355.1, AP000426.1, AP000462.1, AP000487.2, AP000547.3, AP000593.3, AP000640.1, AP000692.1, AP000692.2, AP000697.1, AP000721.2, AP000757.2, AP000763.4,
AP000769.2, AP000777.1, AP000777.2, AP000781.1, AP000786.1, AP000842.1, AP000864.1, AP000873.4, AP000879.1, AP000879.2, AP000892.1, AP000893.2, AP000894.4, AP000897.1, AP000911.1, AP000915.2, AP000936.1, AP000941.1, AP000944.1, AP001007.2, AP001020.2, AP001020.3, AP001025.1, AP001046.1, AP001062.2,
AP001107.2, AP001107.3, AP001107.4, AP001107.5, AP001157.1, AP001160.2, AP001160.3, AP001160.4, AP001172.2, AP001178.1, AP001180.4, AP001189.3, AP001189.5, AP001208.1, AP001267.1, AP001267.2, AP001267.4, AP001269.4, AP001363.2, AP001372.1, AP001412.1, AP001432.1, AP001437.1, AP001439.1, AP001442.1,
AP001453.1, AP001453.2, AP001469.1, AP001469.2, AP001469.3, AP001476.3, AP001496.2, AP001596.1, AP001619.1, AP001628.1, AP001775.2, AP001893.1, AP001922.6, AP001970.1, AP001972.2, AP002008.1, AP002336.2, AP002358.1, AP002383.2, AP002433.1, AP002478.2, AP002761.2, AP002761.4, AP002770.1, AP002807.1,
AP002840.1, AP002856.3, AP003025.1, AP003027.1, AP003031.1, AP003059.1, AP003059.2, AP003064.2, AP003068.1, AP003068.3, AP003071.1, AP003119.1, AP003123.1, AP003170.4, AP003171.1, AP003174.1, AP003306.1, AP003306.2, AP003354.2, AP003355.2, AP003392.4, AP003396.3, AP003419.2, AP003419.3, AP003472.2,
AP003476.1, AP003486.1, AP003500.1, AP003501.1, AP003550.1, AP003555.1, AP003555.2, AP003680.1, AP003717.1, AP003774.1, AP003973.2, AP004609.1, AP004609.3, AP005131.2, AP005131.6, AP005137.2, AP005202.1, AP005264.1, AP005271.1, AP005273.1, AP005329.3, AP005432.2, AP005436.1, AP005436.2, AP005482.2,
AP005482.3, AP006219.1, AP006287.2, AP006333.1, AP006333.2, AP006547.1, AP006621.1, AP006621.4, AP007216.1, AP1AR, AP1B1, AP1G1, AP1G2, AP1M1, AP1M2, AP1S1, AP1S2, AP1S3, AP2A1, AP2A2, AP2B1, AP2M1, AP2S1, AP3B1, AP3B2,
AP3D1, AP3M1, AP3M2, AP3S1, AP3S2, AP4B1, AP4E1, AP4M1, AP4S1, AP5B1, AP5M1, AP5S1, AP5Z1, APAF1, APBA1, APBA2, APBA3, APBB1, APBB1IP, APBB2, APBB3, APC, APC2, APCDD1L, APCDD1L-DT,
APCS, APEH, APEX1, APEX2, APH1A, APH1B, API5, APIP, APLF, APLN, APLNR, APLP1, APLP2, APMAP, APOA2, APOA4, APOB, APOBEC2, APOBEC3B, APOBEC3C, APOBEC3D, APOBEC3F, APOBEC3G, APOBEC3H, APOBR,
APOC1, APOC1P1, APOC2, APOC3, APOD, APOE, APOH, APOL1, APOL2, APOL3, APOL4, APOL6, APOLD1, APOM, APOO, APOOL, APP, APP-DT, APPBP2, APPL1, APPL2, APRT, APTR, APTX, AQP1,
AQP10, AQP11, AQP3, AQP4-AS1, AQP5, AQP6, AQP7, AQP9, AQR, ARAF, ARAP1, ARAP2, ARAP2-AS1, ARAP3, ARB2A, ARC, ARCN1, AREG, AREL1, ARF1, ARF3, ARF4, ARF5, ARF6, ARFGAP1,
ARFGAP2, ARFGAP3, ARFGEF1, ARFGEF1-DT, ARFGEF2, ARFGEF3, ARFIP1, ARFIP2, ARFRP1, ARG2, ARGLU1, ARHGAP1, ARHGAP10, ARHGAP11A, ARHGAP11B-DT, ARHGAP12, ARHGAP15, ARHGAP17, ARHGAP18, ARHGAP19, ARHGAP19-SLIT1, ARHGAP20, ARHGAP21, ARHGAP22, ARHGAP23,
ARHGAP24, ARHGAP25, ARHGAP26, ARHGAP27, ARHGAP27P1-BPTFP1-KPNA2P3, ARHGAP28, ARHGAP29, ARHGAP29-AS1, ARHGAP30, ARHGAP31, ARHGAP31-AS1, ARHGAP32, ARHGAP33, ARHGAP35, ARHGAP39, ARHGAP4, ARHGAP40, ARHGAP42, ARHGAP42-AS1, ARHGAP44, ARHGAP44-AS1, ARHGAP45, ARHGAP5, ARHGAP6, ARHGAP8,
ARHGAP9, ARHGDIA, ARHGDIB, ARHGDIG, ARHGEF1, ARHGEF10, ARHGEF10L, ARHGEF11, ARHGEF12, ARHGEF15, ARHGEF16, ARHGEF17, ARHGEF17-AS1, ARHGEF18, ARHGEF19, ARHGEF19-AS1, ARHGEF2, ARHGEF2-AS1, ARHGEF2-AS2, ARHGEF25, ARHGEF26, ARHGEF26-AS1, ARHGEF28, ARHGEF3, ARHGEF3-AS1,
ARHGEF33, ARHGEF37, ARHGEF38, ARHGEF39, ARHGEF4, ARHGEF4-AS1, ARHGEF40, ARHGEF6, ARHGEF7, ARHGEF7-AS2, ARHGEF9, ARID1A, ARID1B, ARID2, ARID3A, ARID3B, ARID3C, ARID4A, ARID4B, ARID5A, ARID5B, ARIH1, ARIH2, ARIH2OS, ARK2C,
ARK2N, ARL1, ARL10, ARL11, ARL13B, ARL14, ARL14EP, ARL15, ARL16, ARL2, ARL2-SNX15, ARL2BP, ARL3, ARL4A, ARL4C, ARL4D, ARL5A, ARL5AP3, ARL5B, ARL5C, ARL6, ARL6IP1, ARL6IP4, ARL6IP5, ARL6IP6,
ARL8A, ARL8B, ARL9, ARLN, ARMC1, ARMC10, ARMC12, ARMC2, ARMC5, ARMC6, ARMC7, ARMC8, ARMC9, ARMCX1, ARMCX2, ARMCX4, ARMCX5, ARMCX5-GPRASP2, ARMCX6, ARMH1, ARMH3, ARMH4, ARNT, ARNT2, ARNT2-DT,
ARPC1A, ARPC1B, ARPC2, ARPC3, ARPC4, ARPC4-TTLL3, ARPC5, ARPC5L, ARPIN, ARPIN-AP3S2, ARPP19, ARPP21, ARRB1, ARRB2, ARRDC1, ARRDC1-AS1, ARRDC2, ARRDC3, ARRDC3-AS1, ARRDC4, ARSA, ARSB, ARSD, ARSF, ARSG,
ARSI, ARSJ, ARSK, ARSL, ART1, ART2BP, ART3, ART4, ART5, ARTN, ARV1, ARVCF, ARX, AS3MT, ASAH1, ASAH2, ASAH2B, ASAP1, ASAP2, ASAP3, ASB1, ASB13, ASB15-AS1, ASB16-AS1, ASB18,
ASB2, ASB6, ASB7, ASB8, ASB9, ASCC1, ASCC2, ASCC3, ASCL5, ASF1A, ASF1B, ASGR1, ASGR2, ASH1L, ASH1L-AS1, ASH2L, ASIC1, ASIC2, ASIC3, ASIC4, ASL, ASNS, ASNSD1, ASPA, ASPDH,
ASPG, ASPH, ASPHD1, ASPHD2, ASPM, ASPNAT, ASPRV1, ASPSCR1, ASRGL1, ASS1, ASS1P11, ASS1P3, ASTE1, ASTILCS, ASTN1, ASTN2, ASTN2-AS1, ASXL1, ASXL2, ASXL3, ATAD1, ATAD2, ATAD2B, ATAD3A, ATAD3B,
ATAD3C, ATAD5, ATAT1, ATCAY, ATE1, ATF1, ATF2, ATF3, ATF4, ATF5, ATF6, ATF6-DT, ATF6B, ATF7, ATF7-NPFF, ATF7IP, ATF7IP2, ATG10, ATG101, ATG12, ATG13, ATG14, ATG16L1, ATG16L2, ATG2A,
ATG2B, ATG3, ATG4A, ATG4B, ATG4C, ATG4D, ATG5, ATG7, ATG9A, ATG9B, ATIC, ATL1, ATL2, ATL3, ATM, ATMIN, ATN1, ATOH1, ATOH8, ATOSA, ATOSB, ATOSBP1, ATOX1, ATP10A, ATP10B,
ATP10D, ATP11A, ATP11B, ATP11C, ATP12A, ATP13A1, ATP13A2, ATP13A3, ATP13A4, ATP13A5, ATP1A1, ATP1A1-AS1, ATP1A2, ATP1A3, ATP1A4, ATP1B1, ATP1B3, ATP23, ATP2A1, ATP2A1-AS1, ATP2A2, ATP2A3, ATP2B1, ATP2B1-AS1, ATP2B2,
ATP2B3, ATP2B4, ATP2C1, ATP2C2, ATP4A, ATP5F1A, ATP5F1B, ATP5F1C, ATP5F1D, ATP5F1E, ATP5IF1, ATP5MC1, ATP5MC2, ATP5MC3, ATP5ME, ATP5MF, ATP5MF-PTCD1, ATP5MFP1, ATP5MFP2, ATP5MG, ATP5MGL, ATP5MGP3, ATP5MGP7, ATP5MJ, ATP5MK,
ATP5PB, ATP5PD, ATP5PDP1, ATP5PDP3, ATP5PF, ATP5PO, ATP5POP1, ATP6AP1, ATP6AP1-DT, ATP6AP2, ATP6V0A1, ATP6V0A2, ATP6V0A4, ATP6V0B, ATP6V0C, ATP6V0CP3, ATP6V0D1, ATP6V0D1-DT, ATP6V0D2, ATP6V0E1, ATP6V0E1P1, ATP6V0E2, ATP6V0E2-AS1, ATP6V1A, ATP6V1B1,
ATP6V1B1-AS1, ATP6V1B2, ATP6V1C1, ATP6V1C2, ATP6V1D, ATP6V1E1, ATP6V1E2, ATP6V1F, ATP6V1G1, ATP6V1G2, ATP6V1G2-DDX39B, ATP6V1H, ATP7A, ATP7B, ATP7BP1, ATP8A1, ATP8A2, ATP8B1, ATP8B1-AS1, ATP8B2, ATP8B3, ATP8B4, ATP8B5P, ATP9A, ATP9B,
ATPAF1, ATPAF2, ATPSCKMT, ATR, ATRAID, ATRN, ATRNL1, ATRX, ATXN1, ATXN10, ATXN1L, ATXN2, ATXN2-AS, ATXN2L, ATXN3, ATXN7, ATXN7L1, ATXN7L2, ATXN7L3, ATXN7L3-AS1, ATXN7L3B, AUH, AUNIP, AUP1, AURKA,
AURKAIP1, AURKB, AURKC, AUTS2, AVEN, AVIL, AVL9, AVPI1, AVPR1A, AVPR1B, AVPR1B-DT, AXDND1, AXIN1, AXIN2, AXL, AZGP1, AZGP1P2, AZI2, AZIN1, AZIN2, AZU1P1, B2M, B3GALNT1, B3GALNT2, B3GALT4,
B3GALT6, B3GALT9, B3GAT1, B3GAT2, B3GAT3, B3GLCT, B3GNT2, B3GNT3, B3GNT4, B3GNT5, B3GNT7, B3GNT8, B3GNT9, B4GALNT1, B4GALNT2, B4GALNT3, B4GALNT4, B4GALT1, B4GALT1-AS1, B4GALT2, B4GALT3, B4GALT4, B4GALT5, B4GALT6, B4GALT7,
B4GAT1, B4GAT1-DT, B9D1, B9D2, BAALC, BABAM1, BABAM2, BACC1, BACE1, BACE1-AS, BACE2, BACH2, BAD, BAG1, BAG2, BAG3, BAG4, BAG5, BAG6, BAHCC1, BAHD1, BAIAP2, BAIAP2-DT, BAIAP2L1, BAIAP2L2,
BAIAP3, BAK1, BALR6, BAMBI, BANF1, BANK1, BANP, BAP1, BARD1, BARHL1, BARHL2, BARX1, BARX2, BASP1, BASP1-AS1, BATF, BATF2, BATF3, BAX, BAZ1A, BAZ1A-AS1, BAZ1B, BAZ2A, BAZ2B, BBC3,
BBIP1, BBLN, BBOF1, BBOX1, BBS1, BBS10, BBS12, BBS2, BBS4, BBS5, BBS7, BBS7-DT, BBS9, BBX, BCAM, BCAN, BCAN-AS2, BCAP29, BCAP31, BCAR1, BCAR3, BCAS1, BCAS2, BCAS3, BCAS4,
BCAT1, BCAT2, BCCIP, BCDIN3D, BCDIN3D-AS1, BCHE, BCKDHA, BCKDHB, BCKDK, BCL10, BCL11A, BCL11B, BCL2, BCL2A1, BCL2L1, BCL2L11, BCL2L12, BCL2L13, BCL2L2, BCL2L2-PABPN1, BCL3, BCL6, BCL6B, BCL7A, BCL7B,
BCL7C, BCL9, BCL9L, BCLAF1, BCLAF3, BCO1, BCO2, BCOR, BCORL1, BCR, BCRP2, BCRP8, BCS1L, BCYRN1, BDH1, BDH2, BDKRB1, BDKRB2, BDNF, BDNF-AS, BDP1, BEAN1, BECN1, BEGAIN, BEND2,
BEND3, BEND4, BEND5, BEND6, BEND7, BEST1, BEST2, BEST3, BET1, BET1L, BEX1, BEX2, BEX3, BEX4, BEX5, BFAR, BFSP1, BFSP2, BFSP2-AS1, BGN, BHLHA15, BHLHE22, BHLHE22-AS1, BHLHE23, BHLHE40,
BHLHE40-AS1, BHLHE41, BICD1, BICD1-AS1, BICD2, BICDL1, BICDL2, BICRA, BICRA-AS2, BICRAL, BID, BIK, BIN1, BIN2, BIN3, BIRC2, BIRC3, BIRC5, BIRC6, BIRC6-AS2, BIRC7, BISPR, BIVM, BKGD, BLACE,
BLCAP, BLK, BLM, BLMH, BLOC1S1, BLOC1S2, BLOC1S3, BLOC1S4, BLOC1S5, BLOC1S5-TXNDC5, BLOC1S6, BLTP1, BLTP2, BLTP3A, BLTP3B, BLTP3B-DT, BLVRA, BLVRB, BLVRBP1, BLZF1, BMAL1, BMAL2, BMERB1, BMF, BMI1,
BMP1, BMP2, BMP2K, BMP2K-DT, BMP3, BMP4, BMP6, BMP7, BMP8A, BMP8B, BMPER, BMPR1A, BMPR1B, BMPR2, BMS1, BMS1P1, BMS1P4, BMS1P4-AGAP5, BMX, BNC1, BNC2, BNIP1, BNIP2, BNIP3, BNIP3L,
BNIP3P11, BNIP3P19, BNIP3P33, BNIP3P39, BNIP3P40, BNIP3P8, BOC, BOD1, BOD1L1, BOK, BOLA1, BOLA2P3, BOLA3, BOLA3-DT, BOLL, BOP1, BORA, BORCS5, BORCS7, BORCS8, BPGM, BPHL, BPI, BPIFB1, BPIFB4,
BPIFB5P, BPIFC, BPNT1, BPNT2, BPTF, BRAF, BRAP, BRAT1, BRCA1, BRCA2, BRCC3, BRD1, BRD10, BRD2, BRD3, BRD3OS, BRD4, BRD7, BRD7P1, BRD7P2, BRD8, BRD9, BRD9P1, BRDT, BRF1,
BRF2, BRI3, BRI3BP, BRICD5, BRINP1, BRINP2, BRINP3, BRINP3-DT, BRIP1, BRIX1, BRK1, BRME1, BRMS1, BRMS1L, BROX, BRPF1, BRPF3, BRSK1, BRSK2, BRWD1, BRWD3, BSCL2, BSDC1, BSG, BSN,
BSN-DT, BSPRY, BST1, BST2, BSX, BTAF1, BTBD1, BTBD10, BTBD10P1, BTBD16, BTBD18, BTBD19, BTBD2, BTBD3, BTBD3-AS1, BTBD6, BTBD7, BTBD8, BTBD9, BTC, BTD, BTF3, BTF3L4, BTF3P14, BTG1,
BTG2, BTG2-DT, BTG3, BTG3-AS1, BTG4, BTK, BTLA, BTN2A1, BTN2A2, BTN2A3P, BTN3A1, BTN3A2, BTN3A3, BTNL12P, BTNL9, BTRC, BUB1, BUB1B, BUB3, BUD13, BUD13-DT, BUD23, BUD31, BX005266.1, BX072579.2,
BX255925.1, BX284656.1, BX284668.6, BX322234.2, BX322557.1, BX323046.1, BX539320.1, BX546450.1, BYSL, BZW1, BZW1-AS1, BZW2, C10orf105, C10orf143, C10orf53, C10orf55, C10orf62, C10orf67, C10orf67-AS1, C10orf88, C10orf88B, C10orf90, C10orf95, C10orf95-AS1, C11orf21,
C11orf24, C11orf42, C11orf52, C11orf58, C11orf65, C11orf68, C11orf71, C11orf86, C11orf91, C11orf96, C11orf97, C11orf98, C12orf42, C12orf43, C12orf56, C12orf57, C12orf60, C12orf75, C12orf75-AS1, C12orf76, C13orf42, C13orf46, C14orf119, C14orf132, C14orf39,
C14orf93, C15orf40, C15orf61, C15orf62, C16orf46, C16orf46-AS1, C16orf54, C16orf86, C16orf89, C16orf95, C16orf95-DT, C17orf100, C17orf107, C17orf113, C17orf114, C17orf47, C17orf58, C17orf67, C17orf75, C18orf15, C18orf32, C18orf54, C19orf12, C19orf25, C19orf33,
C19orf38, C19orf44, C19orf47, C19orf48P, C19orf53, C19orf67, C19orf73, C19orf81, C19orf84, C19orf85, C1D, C1GALT1, C1GALT1C1, C1GALT1C1L, C1GALT1P3, C1orf105, C1orf116, C1orf122, C1orf141, C1orf146, C1orf159, C1orf162, C1orf167, C1orf174, C1orf198,
C1orf21, C1orf21-DT, C1orf216, C1orf220, C1orf226, C1orf232, C1orf35, C1orf50, C1orf50-AS1, C1orf52, C1orf53, C1orf54, C1orf56, C1orf74, C1orf94, C1QB, C1QBP, C1QL1, C1QL3, C1QL4, C1QTNF1, C1QTNF1-AS1, C1QTNF12, C1QTNF2, C1QTNF3,
C1QTNF3-AMACR, C1QTNF4, C1QTNF5, C1QTNF6, C1QTNF9B, C1R, C1RL, C1RL-AS1, C1S, C2, C2-AS1, C20orf141, C20orf144, C20orf204, C20orf96, C21orf58, C21orf91, C22orf15, C22orf23, C22orf31, C22orf39, C22orf46P, C2CD2, C2CD2L, C2CD3,
C2CD4A, C2CD4B, C2CD4C, C2CD5, C2orf15, C2orf42, C2orf48, C2orf68, C2orf69, C2orf72, C2orf76, C2orf78, C2orf80, C2orf92, C3, C3AR1, C3orf18, C3orf38, C3orf52, C3orf62, C3orf70, C3orf80, C3orf86P, C3P1, C4BPB,
C4orf17, C4orf33, C4orf36, C4orf46, C4orf51, C4orf54, C5, C5AR1, C5AR2, C5orf15, C5orf22, C5orf24, C5orf34, C5orf47, C5orf52, C5orf63, C6orf118, C6orf120, C6orf132, C6orf136, C6orf141, C6orf15, C6orf163, C6orf47, C6orf52,
C6orf58, C6orf62, C6orf89, C7, C7orf25, C7orf57, C8G, C8orf33, C8orf34, C8orf34-AS1, C8orf44, C8orf48, C8orf58, C8orf74, C8orf76, C8orf82, C8orf88, C9, C9orf163, C9orf40, C9orf43, C9orf47, C9orf72, C9orf78, C9orf85,
CA10, CA11, CA12, CA13, CA14, CA2, CA3, CA4, CA5A, CA5B, CA5BP1, CA8, CA9, CAAP1, CAB39, CAB39L, CABCOCO1, CABIN1, CABLES1, CABLES2, CABP1, CABP1-DT, CABP4, CABYR, CACFD1,
CACHD1, CACNA1A, CACNA1B, CACNA1D, CACNA1G, CACNA1G-AS1, CACNA1H, CACNA2D1, CACNA2D3, CACNA2D4, CACNB1, CACNB2, CACNB3, CACNB4, CACNG1, CACNG2, CACNG4, CACNG6, CACNG7, CACNG8, CACTIN, CACTIN-AS1, CACUL1, CACYBP, CACYBPP3,
CAD, CADM1, CADM2, CADM4, CADPS, CADPS2, CAGE1, CALB1, CALB2, CALCA, CALCB, CALCOCO1, CALCOCO2, CALCP, CALCR, CALCRL, CALD1, CALHM1, CALHM2, CALHM4, CALHM5, CALHM6, CALM1, CALM2, CALM3,
CALML4, CALN1, CALR, CALR3, CALU, CALY, CAMK1, CAMK1D, CAMK1G, CAMK2B, CAMK2D, CAMK2G, CAMK2N1, CAMK2N2, CAMK4, CAMKK1, CAMKK2, CAMKMT, CAMLG, CAMP, CAMSAP1, CAMSAP2, CAMSAP3, CAMTA1, CAMTA2,
CAND1, CAND2, CANT1, CANX, CAP1, CAP1P2, CAP2, CAPG, CAPN1, CAPN1-AS1, CAPN10, CAPN10-DT, CAPN11, CAPN12, CAPN13, CAPN14, CAPN15, CAPN2, CAPN3, CAPN5, CAPN7, CAPN8, CAPNS1, CAPNS1P1, CAPRIN1,
CAPRIN2, CAPS, CAPS2, CAPZA1, CAPZA2, CAPZB, CARD10, CARD11, CARD11-AS1, CARD14, CARD16, CARD19, CARD6, CARD8, CARD8-AS1, CARD9, CARF, CARHSP1, CARHSP1-DT, CARM1, CARMIL1, CARMIL2, CARMIL3, CARNMT1, CARNS1,
CARS1, CARS2, CASC11, CASC18, CASC2, CASC3, CASC8, CASC9, CASD1, CASK, CASKIN2, CASP1, CASP10, CASP14, CASP2, CASP3, CASP4, CASP4LP, CASP5, CASP6, CASP7, CASP8, CASP8AP2, CASP9, CASQ1,
CASR, CASS4, CAST, CASTOR1, CASTOR2, CASTOR3P, CASZ1, CAT, CATIP, CATIP-AS1, CATSPER1, CATSPER2P1, CATSPER4, CATSPERB, CATSPERD, CATSPERE, CATSPERG, CATSPERH, CATSPERQ, CATSPERZ, CAV1, CAV2, CAV2-DT, CAVIN1, CAVIN2,
CAVIN3, CBARP, CBFA2T2, CBFA2T3, CBFB, CBL, CBLB, CBLC, CBLL1, CBLL1-AS1, CBLN1, CBLN2, CBLN3, CBLN4, CBR1, CBR3, CBR3-AS1, CBR4, CBX1, CBX2, CBX3, CBX3P2, CBX4, CBX5, CBX6,
CBX7, CBX8, CBY1, CBY3, CC2D1A, CC2D1B, CC2D2A, CC2D2B, CCAR1, CCAR2, CCBE1, CCDC102A, CCDC102B, CCDC106, CCDC107, CCDC110, CCDC112, CCDC116, CCDC117, CCDC12, CCDC120, CCDC121, CCDC122, CCDC124, CCDC125,
CCDC126, CCDC127, CCDC13, CCDC134, CCDC136, CCDC137, CCDC137P1, CCDC137P2, CCDC138, CCDC14, CCDC140, CCDC141, CCDC142, CCDC144CP, CCDC146, CCDC148, CCDC149, CCDC15, CCDC150, CCDC152, CCDC157, CCDC159, CCDC162P, CCDC163, CCDC167,
CCDC169, CCDC169-SOHLH2, CCDC17, CCDC170, CCDC171, CCDC174, CCDC175, CCDC177, CCDC178, CCDC18, CCDC180, CCDC181, CCDC183, CCDC183-AS1, CCDC184, CCDC185, CCDC186, CCDC187, CCDC188, CCDC190, CCDC191, CCDC192, CCDC194, CCDC196, CCDC198,
CCDC22, CCDC24, CCDC25, CCDC28A, CCDC28A-AS1, CCDC28B, CCDC3, CCDC30, CCDC32, CCDC33, CCDC33-AS1, CCDC34, CCDC38, CCDC39-AS1, CCDC40, CCDC42, CCDC43, CCDC47, CCDC50, CCDC51, CCDC57, CCDC59, CCDC6, CCDC60, CCDC61,
CCDC62, CCDC63, CCDC66, CCDC68, CCDC69, CCDC7, CCDC70, CCDC71, CCDC71L, CCDC74A, CCDC74B, CCDC77, CCDC78, CCDC8, CCDC80, CCDC81, CCDC82, CCDC83, CCDC85A, CCDC85B, CCDC85C, CCDC86, CCDC86-AS1, CCDC86P2, CCDC87,
CCDC88A, CCDC88B, CCDC88C, CCDC88C-DT, CCDC9, CCDC90B, CCDC91, CCDC92, CCDC92B, CCDC93, CCDC97, CCDC9B, CCER1, CCHCR1, CCK, CCKBR, CCL14, CCL17, CCL19, CCL2, CCL20, CCL24, CCL27, CCL28, CCL3,
CCL3-AS1, CCL3L3, CCL5, CCL5-AS1, CCL7, CCM2, CCM2L, CCN1, CCN2, CCN3, CCN5, CCN6, CCNA1, CCNA2, CCNB1, CCNB1IP1, CCNB2, CCNB3, CCNC, CCND1, CCND2, CCND2-AS1, CCND3, CCNDBP1, CCNE1,
CCNE2, CCNF, CCNG1, CCNG2, CCNH, CCNI, CCNI2, CCNJ, CCNJL, CCNK, CCNL1, CCNL2, CCNO, CCNO-DT, CCNP, CCNQ, CCNT1, CCNT2, CCNY, CCNYL1, CCNYL2, CCP110, CCPG1, CCR1, CCR10,
CCR3, CCR4, CCR5, CCR5AS, CCR6, CCR7, CCRL2, CCS, CCSAP, CCSER1, CCSER2, CCT2, CCT3, CCT4, CCT5, CCT6A, CCT6B, CCT6P1, CCT6P3, CCT7, CCT8, CCT8P1, CCZ1, CCZ1B, CCZ1P1,
CD101, CD101-AS1, CD109, CD109-AS1, CD151, CD163, CD163L1, CD164, CD164L2, CD177, CD180, CD19, CD1C, CD1D, CD1E, CD2, CD200, CD200R1, CD200R1L, CD207, CD22, CD226, CD24, CD244, CD247,
CD248, CD27-AS1, CD274, CD276, CD28, CD2AP, CD2BP2, CD300A, CD300LB, CD300LD, CD300LF, CD300LG, CD302, CD320, CD33, CD34, CD37, CD3D, CD3E, CD3G, CD4, CD40, CD44, CD44-DT, CD46,
CD47, CD48, CD5, CD52, CD53, CD55, CD58, CD59, CD6, CD63, CD63-AS1, CD68, CD69, CD7, CD70, CD72, CD74, CD79A, CD79B, CD80, CD81, CD81-AS1, CD82, CD83, CD83P1,
CD84, CD86, CD8A, CD9, CD93, CD96, CD99, CD99L2, CD99P1, CDA, CDADC1, CDAN1, CDC123, CDC14A, CDC14B, CDC16, CDC20, CDC20-DT, CDC20B, CDC23, CDC25A, CDC25B, CDC25C, CDC26, CDC27,
CDC34, CDC37, CDC37L1, CDC37L1-DT, CDC40, CDC42, CDC42BPA, CDC42BPB, CDC42BPG, CDC42EP1, CDC42EP2, CDC42EP3, CDC42EP4, CDC42EP5, CDC42SE1, CDC42SE2, CDC45, CDC50A, CDC50B, CDC5L, CDC6, CDC7, CDC73, CDCA2, CDCA3,
CDCA4, CDCA5, CDCA7, CDCA7L, CDCA7P1, CDCA8, CDCP1, CDCP2, CDH1, CDH10, CDH11, CDH12, CDH13, CDH13-AS2, CDH15, CDH16, CDH17, CDH18, CDH2, CDH20, CDH22, CDH23, CDH23-AS1, CDH24, CDH26,
CDH3, CDH4, CDH4-AS2, CDH5, CDH7, CDH8, CDHR1, CDHR2, CDHR3, CDHR5, CDIN1, CDIP1, CDIPT, CDIPTOSP, CDK1, CDK10, CDK11A, CDK11B, CDK12, CDK13, CDK14, CDK15, CDK16, CDK17, CDK18,
CDK19, CDK2, CDK20, CDK2AP1, CDK2AP2, CDK3, CDK4, CDK5, CDK5P1, CDK5R1, CDK5R2, CDK5RAP1, CDK5RAP2, CDK5RAP3, CDK6, CDK6-AS1, CDK7, CDK8, CDK9, CDKAL1, CDKL1, CDKL2, CDKL3, CDKL4, CDKL5,
CDKN1A, CDKN1B, CDKN1C, CDKN2A, CDKN2AIP, CDKN2B, CDKN2B-AS1, CDKN2C, CDKN2D, CDKN3, CDNF, CDO1, CDON, CDPF1, CDR2, CDR2-DT, CDR2L, CDRT15P3, CDRT8, CDS1, CDS2, CDSN, CDT1, CDV3, CDX1
